Transcription factor: EMX2 (empty spiracles homeobox 2)
Species: Homo sapiens
Database: ChEA3 tissue library, heart
Content: genes co-expressed with the factor in samples of this tissue

Co-expressed genes (300):
RP11-354K4.1, RP11-358L22.2, DNAJB5P1, CHST5, DPP6, RP11-43P5.1, ZSCAN23, PCNX2, SNHG33, RP11-628J14.1, GPR85, SLC9B1, GBP1P1, RFESD, HES1, PPM1N, DBP, AC104389.1, SDR42E2, UBTFL11, CDKL1, PMS2P2, AC004386.4, PMS2P7, CSKMT,
HMGN1P14, CTC-454I21.3, UST, RP11-154D6.2, EIF4A2, SLC60A2P1, NEK8, C12orf57, RBMX, SMIM11B, CCDC90B, TNFSF13B, RP11-540D14.8, METTL14, RPL7AP64, ABCB5, RP11-618P17.4, MTHFD2P1, CTD-2554C21.1, H2BC15, PSG2, SEMA4A, RNF43, RHOXF2B, UBAP2,
GPR35, AC004980.7, CMB9-22P13.1, LNP1, SLU7, TRMT10A, H2BC6, ANKRD34A, PUS1, RANBP1, CCT6B, ETV2, HIGD2B, RP11-701H24.9, RP11-578F21.6, CYB5D2, CTD-2192J16.24, SEPTIN1, KLHL35, SFT2D3, EIF1AX, ZBED8, IL32, TUBA5P, TNFSF9,
MISP, PXT1, CHUK, ZNF547, AD000671.6, NOP58, AGTR2, IHO1, TAF1L, CDNF, SNHG32, RBM14-RBM4, RPL7P9, GDF9, AXDND1, SEPTIN7P9, RP11-478C6.1, CCDC134, UBTFL9, AC074367.1, SCUBE2, HOXD1, RP11-114H7.1, B9D1, IGKV3D-15,
MTND5P12, CCDC142, PMS2P1, ADRB2, NAP1L5, MRPL37P1, DKC1, MRPL55, CTD-2006C1.13, FDXACB1, ST20-MTHFS, IL23A, ZNF324B, ARIH2OS, RP11-113I24.1, TMEM45B, ACTL10, DNAJC17, CCAR1, SETP5, CCNK, H2BC8, PLAG1, MAGED4, HNRNPA1P12,
P2RY13, CATIP, SLC35G6, TRO, CD3G, ZNF628, SCRT1, C17orf67, ZNF599, C10orf62, HTATSF1P1, TLE4, RP11-460G11.2, ZNF586, POP4, U91328.2, GPR21, CHST8, ZFAND1, PABIR3, BLTP3A, WBP1, KRT10-AS1, SPATA1, HSD17B7P2,
ELL2P1, CLDND2, AC003682.17, CNR2, RAD51AP2, CCDC163, MS4A10, DBF4P1, IP6K2, HSD17B7, SLC16A14, PTPRR, C18orf32, ZNF830, RP11-475E11.9, IL5RA, TMEM253, AHSP, TSGA10, RETN, AC003002.6, MRPS14, RP4-613B23.5, GRAMD4P3, H3C10,
NDUFA2, COG8, RP11-108F13.2, RPS3AP46, C19orf81, AC006033.22, SHF, LINC03042, RPL23A, TTLL9, RP11-497H16.8, UBTFL3, RP11-277P12.6, CEP83, OR52W1, TTC39C, SDHCP1, TIMM9P3, CDPF1, EPB42, FBXO47, CCNJP1, GMCL1P2, TPM3P7, CTD-2544L4.1,
ING1, ZNRD2, HNRNPA1P73, NAP1L1P2, RP11-751K21.1, C2CD4B, DNAI7, WDR74, CTC-325H20.7, ISCA2P1, UBE2MP1, CLIC4P1, ALOX12P1, KB-67B5.12, GPS2P2, RLN1, DDX39B, PGAM1P3, H4C15, LEKR1, CT476828.20, RP11-403I13.10, RPL10P5, RP11-792A8.1, RP11-688H10.1,
PLA2G12AP1, RP11-382B18.3, UBTFL6, PMS2CL, ABCG5, CTC-360J11.4, RPS2P45, GUCY1B2, SLC23A1, PPM1D, SUPT20HL2, C2, CXorf65, EAPP, ZC2HC1C, RP11-449L13.2, SACK1A, UBQLN3, ACTG1P24, COX7C, H2BP2, CTD-2102P23.1, CCNB3, C11orf91, TMEM185AP1,
RP11-293B7.1, SIX3, ASS1P2, H4C16, RP11-483G21.3, RP5-1049N15.2, RP11-181D18.4, RP11-193H5.8, GAPDHP68, YPEL4, SLC46A2, MRPS28, AC104389.2, RPL24P7, C19orf48P, RPP30, GDPGP1, RP11-93O17.2, MINDY4, CTD-2006C1.10, NUDT13, P2RY12, HELZ2, C14orf119, AC003973.1,
RPL7AP60, RPS7P4, FAM110B, SUMO2P17, TTC33, LPXN, TRIML2, RP11-480G7.2, RPL21P8, RCC1, RMND5B, SMIM17, CLXN, RP11-211G3.2, CH17-270A2.2, AL590762.11, TMEM239, ZNF487, RPL14P1, LIMS4, RP11-572F4.1, RP11-365F18.3, NUTM2HP, RDH11, TMEM78
